Compound: NOMIFENSINE
Species: Homo sapiens
Database: Probes & Drugs

Targets (36):
- ADRA1A (adrenoceptor alpha 1A): biochemical pActivity 5.92; cellular pActivity 4.89
- ADRA2C (adrenoceptor alpha 2C): biochemical pActivity 5.21
- ALOX12 (arachidonate 12-lipoxygenase, 12S type): biochemical pActivity 5.3
- CHRM1 (cholinergic receptor muscarinic 1): biochemical pActivity 7.15
- CYP1A2 (cytochrome P450 family 1 subfamily A member 2): biochemical pActivity 4.85
- CYP2D6 (cytochrome P450 family 2 subfamily D member 6 (gene/pseudogene)): biochemical pActivity 4.85
- CYP3A4 (cytochrome P450 family 3 subfamily A member 4): biochemical pActivity 4.85
- DRD1 (dopamine receptor D1): biochemical pActivity 7.32
- DRD2 (dopamine receptor D2): biochemical pActivity 7.32
- DRD3 (dopamine receptor D3): biochemical pActivity 7.32
- DRD4 (dopamine receptor D4): biochemical pActivity 7.32
- DRD5 (dopamine receptor D5): biochemical pActivity 7.32
- GLA (galactosidase alpha): biochemical pActivity 5.05
- GNAI1 (G protein subunit alpha i1): biochemical pActivity 4.4
- HRH1 (histamine receptor H1): biochemical pActivity 4.52
- HTR1A (5-hydroxytryptamine receptor 1A): biochemical pActivity 5.93
- HTR2A (5-hydroxytryptamine receptor 2A): biochemical pActivity 5.77; cellular pActivity 4.82
- HTR2C (5-hydroxytryptamine receptor 2C): biochemical pActivity 6.0
- KCNH2 (potassium voltage-gated channel subfamily H member 2): biochemical pActivity 5.32
- KMT2A (lysine methyltransferase 2A): biochemical pActivity 4.3
- LMNA (lamin A/C): biochemical pActivity 6.7
- MAPK1 (mitogen-activated protein kinase 1): biochemical pActivity 5.95
- MEN1 (menin 1): biochemical pActivity 4.6
- NFKB1 (nuclear factor kappa B subunit 1): biochemical pActivity 4.95
- NFO: biochemical pActivity 5.25
- OPRM1 (opioid receptor mu 1): biochemical pActivity 5.6
- PMP22 (peripheral myelin protein 22): biochemical pActivity 4.17
- POLB (DNA polymerase beta): biochemical pActivity 4.05
- PTGS1 (prostaglandin-endoperoxide synthase 1): biochemical pActivity 5.12
- PTGS2 (prostaglandin-endoperoxide synthase 2): biochemical pActivity 5.0
- PTPN11 (protein tyrosine phosphatase non-receptor type 11): biochemical pActivity 5.3
- RGS12 (regulator of G protein signaling 12): biochemical pActivity 4.4
- SLC18A2 (solute carrier family 18 member A2): biochemical pActivity 4.54
- SLC6A2 (solute carrier family 6 member 2): inhibitor; biochemical pActivity 7.65; cellular pActivity 7.08
- SLC6A3 (solute carrier family 6 member 3): inhibitor; biochemical pActivity 7.1; cellular pActivity 7.23
- SLC6A4 (solute carrier family 6 member 4): biochemical pActivity 5.86; cellular pActivity 5.71
